urogenital papilla
Danio rerio, Alliance of Genome Resources curated wild-type expression

A protuberance in front of the gential pore and behind the vent. Mature females have a well developed urogenital papillae whilst in mature males it is poorly developed.

Identifier: ZFA:0001118
Synonyms: anal papilla; anal papillae; genital papilla; UGP; urogenital papillae
Parent terms: is a surface structure; part of reproductive system
Aspect: zebrafish anatomy

Genes expressed here (2):
- apoeb (apolipoprotein Eb): (Larval:Days 21-29, RNA in situ) PMID:16929533; (Larval:Days 21-29, RNA in situ) PMID:10090147; 1 more
- rbp4 (retinol binding protein 4, plasma): (Larval:Days 21-29, RNA in situ) PMID:16929533
